von Willebrand's disease
Xenopus laevis, Alliance of Genome Resources disease annotations

A hemophilia that is a hereditary abnormality which slows the blood clotting process. It arises from a qualitative or quantitative deficiency of von Willebrand factor (vWF), a multimeric protein that is required for platelet adhesion.

Identifier: DOID:12531
Synonyms: Angiohemophilia; angiohemophilias; HEREDITARY VON WILLEBRAND DISEASE; Vascular Hemophilia; Vascular Hemophilias; vascular pseudohemophilia
Parent terms: is a hemophilia; is a blood platelet disease; is a Inherited Blood Coagulation Disease; is a Coagulation Protein Disorders
Child terms with annotated genes: von Willebrand's disease 1 (5); von Willebrand's disease 2 (4); von Willebrand's disease 3 (1)
Evidence codes: IEA electronic annotation

Associated genes (3):
- f3.S (coagulation factor III (thromboplastin, tissue factor) S homeolog): implicated via orthology, IEA based on F3 (Hsa)
- f3.L (coagulation factor III (thromboplastin, tissue factor) L homeolog): implicated via orthology, IEA based on F3 (Hsa)
- vwf.L (von Willebrand factor L homeolog): implicated via orthology, IEA based on VWF (Hsa)

Further genes annotated to more specific terms (4):
itga2.L, itga2b.2.L, itga2b.S, plat.L
